Organism: Mus musculus (genes given as human orthologs)
Source: ChEA3, ENCODE ChIP-seq library
Content: genes bound by the factor in one ENCODE ChIP-seq experiment

Putative targets (1722):
CHMP1B, GPN2, RBSN, PRPF6, SRR, TBCD, TSGA10, ZBTB41, OSGIN2, TIMM22, NTHL1, POLR2I, C12orf57, RPL23A, DGKI, LIN9, TMCO1, HSPD1, FBXO21, PRMT2, CCDC51, SLC16A13, SLC25A3, QTGAL, NELFA,
TUT1, SETD7, TBC1D22B, FGL2, UQCC5, ALKBH3, TNFSF9, NRGN, CASP8AP2, COX7A2, TMEM143, ABHD16A, ERCC6, CDKN2AIP, TECR, PITHD1, SMAD7, TRUB1, DLG1, RNF4, FN3K, APTX, OTUD3, BCAM, H2AC12,
MTCH1, AP5Z1, TAF10, PDAP1, HDHD2, ARID1B, PDCD10, FCHSD2, TSPYL3, FUBP1, ODF2, THOP1, DDN, CCND3, IBTK, LEPROTL1, NUP62, ABCA2, HARS2, PGGHG, TRIM11, TBC1D12, ANKRD27, JTB, SEPSECS,
SYP, EIF4A1, PDCD6, STXBP5L, MED28, TSPAN4, G6PC3, SIRAL1, GALC, DTWD2, DCLRE1B, TCP11L2, PSENEN, TUSC2, MED27, UFM1, MPP1, HMGCR, TIMM44, ZDHHC16, CCNB1, FBXO38, MSTO1, TCF19, ATRIP,
GNAS-AS1, HLF, B4GALT7, NEDD1, CNPPD1, MPPE1, ANAPC5, RNPS1, MAPK14, RAD9B, SRSF9, PRELID3B, SMU1, COX5A, LYRM4, NCDN, PAOX, RBM15, FAHD2A, WDR6, CERS2, RAB3IL1, TRAIP, MFSD2A, ARFGAP2,
SPRYD3, RPL15, ABTB3, ZNRD2, WDHD1, C1GALT1C1, NUDT8, NUPR2, BOLA3, CPNE1, NFKB2, ATP6V0C, MRPL2, KRTCAP2, INSR, RACK1, TBC1D9B, OLA1, TBC1D15, POLR1HASP, DNAAF4, GNE, WDR77, TUBG1, COA6,
TAP1, ZFP90, ETV5, SCCPDH, MGRN1, ANAPC1, SYNJ2BP, MFHAS1, ABT1, PMAIP1, HELQ, GPSM3, COPS3, HAUS6, PHF20L1, PINK1, P4HA2, TCN2, SALL3, ZSCAN22, YIPF4, ID1, GMNN, PGLS, TCAM1P,
IRAK1BP1, HGSNAT, TMED5, SNX4, REEP4, BRD3, POM121, IKBKG, PSIP1, HVCN1, CLTA, NAPSA, DDX3Y, SAR1A, STIL, MLLT11, SENP5, SUV39H2, EIF2B5, POLE4, UBA52, KCTD7, PAMR1, MRPL15, RPL37A,
PIGN, ARHGAP1, MIEF2, XAF1, SSX2IP, FAF1, PSMA6, INTS4, RBM12, ACADS, CCDC66, FOXJ2, DAP, NUBPL, POLA2, DOK3, RBMX, FBXO22, UAP1, CHMP2A, AKAP9, RMND5B, TAF8, BAMBI, SNORD45C,
ZFYVE26, SAR1B, ATP5F1E, RFC1, TEFM, GRIN2D, DCTN1, LGALS9, GPRC5A, PEG13, KLHL18, RPLP2, TMUB2, PTTG1IP, TTF2, LMNB2, REXO2, MSH2, ERMP1, SLC35A3, RBM28, MTERF4, ARMCX4, MBD1, HSF1,
BCAP29, SAP30BP, CITED2, DHRS13, FOXK1, TXN2, SOAT1, RASA1, PIP5K1C, DTD2, SHISAL2B, ALDH2, PARS2, PDK3, MOCS3, GFOD2, TBC1D10A, CYTH3, MOB2, IKZF5, PTGR2, MAP3K11, PLEKHA3, NONO, SGO1,
EZH1, DRG1, AP1S3, COIL, EFTUD2, KANSL2, RGS14, HNRNPLL, DBT, AARS1, SEMA4D, CUEDC1, NEMF, COQ5, SURF6, TRIM37, KCTD3, COMMD3, RGCC, RDH14, XRCC6, RNF7, DOP1B, YAE1, FBXO48,
PIP4P1, NAXD, UBE2C, POLD2, ERRFI1, NIP7, KIF2C, SMIM8, R3HCC1, RNF151, EIF3I, THSD1, BDH2, FBXW5, TEN1, BIN3, PMPCA, PEBP1, PMVK, NKAPL, AIMP2, ATPSCKMT, GRAMD1B, KTI12, NECAP1,
BRF2, MORN2, PCNT, RBM10, PTRHD1, SLC25A51, BCLAF1, CPOX, FMNL3, ENGASE, ATP5F1B, BLOC1S5, COPG1, ADCK2, MIDEAS, RAPGEF6, ARHGAP39, LHPP, USB1, CEP63, NAGLU, AFG2A, CRKL, SERF1A, XPO5,
NMT2, UPF3A, RIMKLA, COMMD5, RALGAPA2, COASY, RGS19, UBR1, MLX, FLOT2, ZMYM1, SNIP1, CALM1, TAF1C, RPS19BP1, IMPA2, CDKN1A, SLC2A8, DDX28, PARP11, MRPS27, REST, UBXN6, TPX2, MTMR10,
VPS26A, DUSP22, BST2, CATSPER2, WDR35, CXXC5, DDX52, NAA20, GLE1, POLB, ERGIC2, TPST2, PLAGL2, SWI5, POLR2F, REV3L, PHB1, RPF1, ABHD12, HLTF, ADK, MICALL2, ARHGAP15, NRCAM, DERL2,
KLHL38, YRDC, CHD1, CTNNB1, KDSR, ARPC3, TCEA2, RRAGB, FADS6, FOXS1, INSIG1, SNX21, CSNK2A1, RBPJL, METRN, ZFP36, XRN2, MRTO4, INO80C, SPI1, MARF1, PTCD3, STX1A, ATL2, SNRNP40,
TPK1, BAZ1B, UCP2, SPDL1, PRADC1, NUBP2, SH3TC1, FBXO8, PNPLA3, GPBAR1, EMC8, DCP1A, SMARCA4, CSTF2T, ABCF1, DEPDC7, NUP133, SYNRG, DFFB, TMEM101, PEPD, DNAJC17, CUTA, SMPD4, TCEAL8,
PRAME, INTS3, RNF32, GSTM5, MAGED1, HGS, VPS53, VPS11, LMBRD1, ZFYVE16, PLA2G15, ANKRD33B, RAB3GAP1, EMD, APEH, MBOAT1, PMS1, RRM2, ITM2B, TUBD1, PABIR2, NOL8, SENP3, TMEM209, BCORL1,
KLC2, ANXA4, ERCC4, MIIP, CALCRL, TBC1D24, SPRYD4, PTPN2, ATP6V0B, CPSF1, TBC1D23, OSTM1, ARFGEF2, SLC52A3, YARS1, CDIP1, TCAIM, ARFGAP1, DAPK2, CSTF3, TXNL1, DLK2, IGHMBP2, CCNF, MAFF,
TUBGCP4, TMED9, DHDH, FKBP15, IRAK2, HNRNPAB, UQCRC1, RIN3, PLEKHJ1, AGFG1, ATOH8, PADI2, KLC1, MAP2K7, STXBP1, LLGL2, SLC29A2, RPL39, CDK18, CYP20A1, KCTD13, KMT5A, TRAF2, NR2C1, TAP2,
CEPT1, RPS5, TPT1, IDH2, CLYBL, MTF2, TMEM123, SERINC5, PRIMPOL, PCYT1A, SNX12, TPRN, MARCHF8, SAMD4A, RAD50, PCCA, JMJD6, DYNLL1, TRAF5, SLC16A14, EIF2AK1, DCP2, GAS2L1, TM9SF2, STARD6,
OST4, PAIP1, PIP5K1A, FGFR1OP2, CDK5RAP3, PRKAG3, DIABLO, UBLCP1, C2CD2L, FBXL18, PPIA, ANO10, TRIM68, NCLN, SLC36A1, MED9, BRF1, ANKRD26, MIS18A, KDM5B, HSPA5, DPH3, PSMD8, DISP2, NUP160,
SEC63, CD151, CTH, KCNAB3, AP1G1, CBX8, SLC6A4, ELOC, KDELR3, TIMCC, COX7A2L, CDC20, SDHB, RND1, MACROH2A1, LRR1, TSC2, INTS5, CROCC, MKKS, IFT52, UBAP2L, H2AZ2, PAFAH1B1, PUS3,
CSRP2, RCL1, SLC16A1, RBM17, DESI2, CUEDC2, PRPF4, TTC39C, YIPF2, UBE2B, MRPL4, GABPB2, MRPL45, CFAP20, ZFAND4, MED21, ISYNA1, UVRAG, ZFP1, SKIC8, EXOG, OLFML2A, TMEM60, TRMT5, CS,
THOC3, CLK2, CDK20, TMEM158, SLC22A15, PSD4, HMGXB4, KIF13B, SLC41A3, SMG8, RNFT2, DDX1, ABHD10, WWTR1, PLXNB2, ASNSD1, MSRB1, RCE1, NUDT16, DCAF12, ARG2, HDLBP, ELOVL3, PCBP2, NARS2,
CMTR1, PRKRIP1, TMC8, SUMF1, RRN3, RNASEK, PPP2R2A, NUFIP1, CDC5L, YIPF3, KIF15, ANKIB1, GLTP, MRPS17, IK, ULK3, NOL6, UQCC2, CTNNBL1, MRPL16, NOM1, APH1A, RPL7L1, KDM6A, ABHD14A,
RBAK, GRPEL2, NEK9, SREBF1, DRAM2, EXOSC8, CALHM2, LRWD1, AASDHPPT, ASB6, CDK10, VAMP1, ATP6AP1, NAP1L2, TNPO3, CASP9, UBE2E1, USP48, FBXO44, GIMAP7, CSTB, DUSP23, WDR62, SERF2, OLFML2B,
FAM161B, MTIF2, MAN1B1, DNASE1L1, LIME1, PPIL4, UXS1, DUSP19, TMCO6, IMPDH2, PKN1, PLIN2, RNF103, TBK1, MOSPD3, SNX18, ARSK, HINT3, TBCK, SLC25A5, CDC6, WDR55, CRELD2, RNASEH2C, SPICE1,
RBL1, RTN3, AFF3, AP1S1, TOPBP1, NEK3, VPS4A, LY9, TERF2IP, LIMS1, DERL3, MFF, NFYA, WDR47, INKA2, RABEP2, CCDC15, HCFC1R1, EDEM2, RAB30, TAOK2, MTHFR, NDUFA12, SLC35A2, BCOR,
AP2A2, SLPI, CNOT3, HSPA12B, COQ7, PLK1, TMEM203, ATP6V1H, RANGAP1, NSMCE1, INTS10, LIPH, DOHH, ASXL1, BCL10, ALDH4A1, GRINA, ISL2, PLEKHM3, ACAT1, RAB5A, KIF20A, FOXRED2, DIS3L2, ITPR1,
PAIP2B, IL10RB, DCUN1D5, UBE2T, DNAJB9, ITGB3, VPS9D1, VWA1, FSCN1, NCBP1, WDR90, DMAC2L, PTDSS2, UBXN7, PIGM, OXNAD1, PRR19, CIAPIN1, BAK1, VPS33A, ENDOV, PLSCR3, PRKCSH, SNORD49B, AMDHD2,
SORCS2, ERO1B, POU2AF1, OLFM4, GGT7, ARPC1A, PABPC1, SYF2, ASB13, ARAF, EXT2, UBA6, SDHC, LCMT1, GDE1, MCOLN1, SKP2, SEC31A, SORD, ADCK1, VAV2, EMC10, SEPHS2, R3HCC1L, MAD2L2,
CISD1, NME6, LONP2, MTPAP, UAP1L1, DHX16, BMP6, PHF21B, MILR1, DTWD1, PRELID1, ACADM, MRTFB, PDCD7, SGSH, COMMD4, KSR2, GFPT2, UBE2A, SLC39A14, CNOT9, PAXBP1, SFT2D2, SPTY2D1, UPF2,
DNAJC9, PLEKHA8, OSM, RGMB, HSDL1, TMEM184B, ZFAT, SRRD, EMC7, PRXL2A, ABCB6, ARFGEF1, SYN1, SNHG7, PEX2, DHRS7, MEIOB, GNG5, ZNF276, UBQLN4, CYC1, PREPL, GPR180, ZMIZ1, RAD9A,
FLVCR2, URB1, NDOR1, LAX1, CARS1, TOMM70, TRMT61B, POP7, PKD1, ZNG1A, MT1A, UBE2K, ATRAID, PWP2, BCAR3, FBLN1, DENND1A, TSPAN3, MYNN, NXT2, CD22, GSK3B, SBNO2, SLC35F6, SLC25A14,
RFLNB, MPC2, UBXN2A, THAP11, YWHAG, LAPTM4B, WARS1, TIPE1, BTN2A2, RPUSD2, RAD17, LARS2, NXT1, FAM120B, PRPSAP1, CCDC22, RAB11FIP1, TRAP1, LCA5, FGFBP3, TRPM4, GAK, GPSM2, KIF18B, PARP6,
MCM8, TMEM234, SAP18, BRAT1, BPHL, ALDH3A2, VPS50, GFM1, GALNS, MMS19, P3H1, PRKAB2, ADPRH, RECQL4, SLC35E1, CDC25B, COX8A, PPTC7, METTL4, RWDD2B, TRIP13, EFNB1, ACD, RASSF7, PCNX1,
GGH, DGKE, ARHGAP26, RRS1, DNAJC30, ECE1, ASAP3, HSD17B12, BLVRB, PSME2, TGFBRAP1, ADIPOR2, GOLGA3, TUBB4B, NUP98, GNAI3, SLC10A3, VPS13A, SLC29A3, CYB5R1, NDUFB10, ARMC6, TTC4, EIF3A, LRRC39,
COPS5, GCDH, ERCC8, WRNIP1, FGD6, USP20, RASAL2, BSCL2, PTHLH, LAMTOR1, PQBP1, MIR145, DNAJB12, NUDT16L1, PACRG, PRKAR2B, SS18L1, PRDX6, DNAJB6, EPG5, SRP14, U2SURP, ELOVL7, PRICKLE1, IER3,
COMMD8, WDR54, POLR1E, PRPS2, OTUD7B, WDR73, RELA, DNPEP, SH3GLB1, NPC2, CEP250, CDC25C, ALAS1, MAPK3, SLC10A7, WDFY2, ACADSB, SNORD43, UXT, FARSB, HIF1A, MRE11, PCBD2, UPF3B, PYCR2,
DPH2, SDHA, PHKB, BTG2, B3GNT7, SPTLC1, ERICH1, DSN1, PBXIP1, PARP14, TOE1, ENTR1, ATG3, RFC4, TIPRL, DDX51, VPS26B, AP3S2, HSPA9, RPA2, UBR7, TXLNG, CMSS1, RAD23B, TSPO,
S1PR2, DDX41, AVL9, NDUFAF5, NAA50, IL6ST, AASDH, FANCA, DPP3, HIGD2A, TXNL4B, AKAP11, TRMT1, FBXO36, CHCHD5, PHF8, CEP41, UTP11, NCOA2, PIGQ, AP3M1, HACE1, PEX3, ARL16, BMS1,
COQ8B, ZNF394, GTF2A1L, LLGL1, PNO1, ZFYVE21, B3GALNT2, PEX11A, POLE2, SLC30A9, BLOC1S6, FBXW8, EIF2B3, SAAL1, MTMR2, SH3GLB2, YTHDC1, CCNB2, SLC25A17, PFDN1, DDX59, TRAPPC6B, MRPL21, TRIM59, CABYR,
DPP9, NACC1, AKNA, NUP54, RNASEH2A, TBCA, TMEM230, SYNGR1, SH3RF1, UCHL3, ILF3, RGP1, CCS, ATG14, NVL, ENTPD4, CYCS, PDP2, HPDL, AP4S1, DNAAF1, RABGAP1, OTULINL, ARMC10, CTU2,
MED4, ANXA11, LENG8, APIP, CIAO1, DNAJC19, CDK11B, TRPC2, AGFG2, TNIP1, MCAT, SPTAN1, CALR3, ANTXR2, CAAP1, UBXN11, SERTAD2, FOS, LEO1, BTLA, PROSER2, MRPS16, TSR1, MFSD8, DGKQ,
YWHAB, ZDHHC3, SV2A, NUP107, TVP23B, CNKSR3, CHEK2, PREP, CIAO3, RNFT1, SNX8, SND1, AAAS, ELAC2, OGFR, TSPAN17, LSS, NUDCD3, NDUFA13, CTSS, GOSR2, CEP85L, CHCHD3, ZMAT1, DDX27,
EFR3A, TNRC6A, MED12, LMTK3, PSMA4, TTC8, RPL13, RHOB, HABP4, CRLF3, MRPL24, RC3H1, PIGC, CDK17, PRDX2, RAD18, RBM14, GLT8D1, NCAPG2, SMC2, HBP1, RMDN3, RPS2, CCNA2, ABCC4,
GPR19, KAT2A, EMP3, OGDHL, ELP3, ARMC7, LSM7, CRIP2, BPI, PKD2L2, TXNIP, PTGES2, UNC119B, OVCA2, DENND6B, CDCA4, TNRC6C, IFT122, TGOLN2, ARF1, JOSD1, RPS6KC1, CPNE2, SLC25A20, PRDX1,
RETREG1, ABCG1, SNRPC, NUDT14, CSF1, MRPL27, TATDN2, HAUS8, UNC13A, CALCOCO1, TMOD3, POLD3, MSH6, POLR1C, RAD51C, SNHG10, ERCC3, SKIC3, PRKCA, DCAF4, RAB8B, NUP93, RPL36AL, COQ10B, NCEH1,
ABCD3, DNA2, NUP88, DHFR, EIF2S1, TIPIN, ATG2A, BRMS1L, LMNA, AQP11, VDAC1, JPH1, CLCC1, EXOSC7, VAMP2, RNF141, DDHD1, OGG1, NUDCD2, RNF138, MAP2K1, UNC119, PPDPF, LY75, GCA,
CPD, SNRNP200, MAPRE2, CXXC1, MCCC2, SEC61A2, MLYCD, NT5C, HOMEZ, TMEM106A, PPIG, CD2, CLN5, PRR3, VPS37B, FBXO47, ADIPOR1, INTS13, FLII, MTA2, FLT3, NUP155, MSL3, AMER3, JCHAIN,
NSL1, ACKR3, ZFP3, TMEM214, ATXN7, CSF2RB, ZFYVE19, DNTTIP2, THOC1, BABAM2, YLPM1, TNRC6B, MKNK1, DR1, NDUFB11, WAS, LPAR2, LIMK2, NDUFV2, LHFPL7, ZDHHC2, TNFRSF1B, SF3A3, OSBPL3, MOB3C,
RNF214, EXOSC4, CACNB4, TIMMDC1, MINK1, EIF4ENIF1, THRAP3, RAB11B, YIF1B, GEMIN7, FBXL17, FAM50A, TUBB3, STAT6, CUL2, TIMM8B, AMZ2, KYAT3, ERGIC3, ELOVL5, FAM124B, KAT5, NDUFB5, SYVN1, COPS7B,
CENPN, CHIT1, QDPR, DSCC1, COMMD2, ARHGAP45, NDEL1, RAB18, NEIL2, HPCAL1, RPL29, LDLRAD3, TMEM126A, BBS12, ACOT2, MECR, KLHL20, DDX50, IL4I1, SWT1, TRA2A, RASGRP2, CACFD1, MIEF1, FAM53B,
SMPD1, MVB12A, RAB34, WAC, TFPT, KDELR2, HAUS4, PNN, NAT10, RBM45, IDH1, DSTYK, TCF4, CRTC1, ANKRA2, RASGEF1A, COX5B, APBB3, ELMOD3, TCP1, DRG2, CARS2, LETM1, EEF1AKMT1, CREG1,
SASS6, ECD, PGAP1, EEF1D, NCAPD3, KXD1, RRM2B, BET1, PPIL3, PARP1, TUBB2B, TSEN2, HARBI1, PIGK, COG7, MRPL43, TSG101, RBM3, SLC7A4, DAZAP1, ZDHHC9, POLR3B, GFER, NNT, TRAPPC4,
UQCRQ, MESD, SFXN2, ELP6, DNAJC28, FAHD1, SH3BGRL3, TINF2, RMI2, L2HGDH, RUNX3, RPIA, UGDH, COQ9, CENATAC, FBXL9P, SLC50A1, PLEKHB2, SH2D2A, CPAP, OPN3, CCDC69, SLC31A2, PARD3B, SLC33A1,
MFN2, MYCBPAP, GOLT1B, MTSS2, HSPA14, FKTN, NSFL1C, NDUFAB1, RNF126, DLL1, CINP, EBAG9, CASC3, GTF3C1, MIER2, SETD6, POLR3K, ARHGAP18, B3GLCT, CLCN5, SQLE, LPCAT3, DIO1, FKBP14, BLM,
ARL6IP1, VPREB3, SMIM12, F11R, SEC61A1, ARL2, HYI, EME1, VAMP4, SF3B2, INKA1, ZBTB9, SEC24D, NDUFV1, CAPN10, ARFGAP3, ZMYND11, HSPBP1, BMI1, RAB31, RUNX2, KIF4A, KBTBD8, WDR53, INTS1,
CDCA8, RBM22, CCDC87, MUL1, SNX6, RIT1, CFAP184, ARMCX3, MVB12B, ZSWIM3, GGA3, RBM8A, USF1, MYH11, POFUT2, RNF20, NAF1, ORC1, CMTM3, IQCH, UTY, NHERF1, TMCO4, MTMR6, CSNK1D,
TFIP11, NELFCD, INTS11, PRPSAP2, ATP6V1E1, CSGALNACT1, LUC7L3, GTF3A, EXOSC3, PBDC1, BANF1, CFDP1, HYAL1, VSIG10, SART1, MRPL35, CAMSAP2, ZCCHC2, CHEK1, ALKBH7, NARS1, CDC14A, FIS1, RPF2, SAMD10,
PARD6A, RNF170, IMP4, SETX, FAM32A, DDX47, TBCCD1, BLOC1S4, CDYL2, PSME3, LZTR1, RIDA, PISD, EIF2D, TNFSF13B, DCTPP1, NCOA5, ADAMTSL5, DAGLB, DXO, MRPS26, EXOC7, SDF2, MOCOS, FNTA,
EEF1A1, EPS15, TEX22, GBA1, ATOX1, SNHG9, AKAP8L, SH3GL1, CKS1B, NAT9, KIDINS220, PLD3, RABEPK, RSL1D1, PCNA, ZDHHC13, CEACAM1, NAA10, THOC2, HSDL2, SMARCA2, PTPRA, ECHDC2, KLHL27, CHAF1A,
GSTP1, CALR, CCDC12, COTL1, PDCD6IP, KDM5D, RCSD1, PTPN3, METTL6, HMGXB3, DCAF5, ECT2L, EHD2, PPAT, EDC4, PSMA7, INCA1, B3GALT4, NDUFB6, TMEM39B, NID2, WDR5, CD2BP2, DNAJC5, NAGK,
ABHD14B, NTMT1, DYNC2I1, LRTOMT, TERT, VPS33B, CD47, CCDC25, SNORA64, RPPH1, HARS1, RGS9, MTARC2, HCN3, CDKN3, PROX1, TSACC, VRK1, ZMYND12, TMEM237, MGMT, ACO1, CCDC138, RAPH1, SMCHD1,
LZTFL1, PITPNB, PLCL1, POMP, POLDIP2, OSBPL7, MRPL53, ACSF2, DUS1L, MC1R, TIMM50, SLC15A4, SLC11A2, FAU, PROX2, HAVCR2, SLC43A3, LMO7, RGS7, BLVRA, CD68, ZBTB17, ECSIT, NCSTN, ALMS1,
LRPPRC, EXOC5, SBF2, MRPL10, TRAK2, PER2, MRPS10, ARMCX6, USP47, INPP5E, TRIB3, MTX3, ELL3, ACOT13, DNAJC8, HADHB, SMIM15, CD274, ASRGL1, GGCT, NEK4, EXO1, SLC67A1, COMMD10, DCAF17,
SLC26A2, PDGFA, CTSD, ZC3H18, POLR2J, SURF2, MIPEP, STRADB, YES1, RPAP1, SIVA1, CTCF, TMEM154, PSPC1, TMEM50A, RAI1, RNF135, SLC39A6, GALNT1, ST13, AP1AR, DDX24

Experiment (factor, cell type, genome): MAX CH12LX MM9
